# SNAI1 (snail family transcriptional repressor 1)

Organism: Homo sapiens
Source: LncTarD

Positively regulated targets (1):
- PCA3 (prostate cancer associated 3): Prostate cancer, transcriptional regulation, cell invasion(+);cell migration(+); PMID 27743381

Negatively regulated targets (1):
- WiNTRLINC1: Colorectal cancer, cell stemness(-);cell proliferation(-); PMID 31391555
